Organism: Mus musculus
Source: miEAA, GO Annotations indirect mature

microRNAs (50):
- mmu-miR-21a-5p
- mmu-miR-141-3p
- mmu-miR-1912-3p
- mmu-miR-425-5p
- mmu-miR-466n-3p
- mmu-miR-1264-3p
- mmu-miR-669m-3p
- mmu-miR-200a-3p
- mmu-miR-30e-5p
- mmu-miR-3971
- mmu-miR-669a-3-3p
- mmu-miR-138-5p
- mmu-miR-1894-5p
- mmu-miR-20a-5p
- mmu-miR-1191a
- mmu-miR-362-3p
- mmu-miR-547-3p
- mmu-miR-149-5p
- mmu-miR-369-3p
- mmu-miR-374b-5p
- mmu-miR-5110
- mmu-miR-669a-3p
- mmu-miR-344e-3p
- mmu-miR-129-5p
- mmu-miR-17-5p
- mmu-miR-466f-3p
- mmu-miR-203-3p
- mmu-miR-694
- mmu-miR-3963
- mmu-miR-126a-5p
- mmu-miR-687
- mmu-miR-200c-3p
- mmu-miR-124-3p
- mmu-miR-106b-5p
- mmu-miR-1948-3p
- mmu-miR-3061-3p
- mmu-miR-669f-3p
- mmu-miR-92a-3p
- mmu-miR-669o-3p
- mmu-miR-210-3p
- mmu-miR-467f
- mmu-miR-329-3p
- mmu-miR-29b-3p
- mmu-miR-3065-5p
- mmu-miR-1941-3p
- mmu-miR-466i-3p
- mmu-miR-344d-3p
- mmu-miR-410-3p
- mmu-miR-709
- mmu-miR-134-5p

microRNA set: anatomical structure formation involved in morphogenesis (GO:0048646)
